Organism: Danio rerio
Source: Gene Ontology annotations
Aspect: molecular function
Evidence codes: IBA biological aspect of ancestor; IPI physical interaction

Genes annotated directly (1):
- ncoa2: enables, IPI with thraa PMID:17583703; IPI with thrb PMID:18248177

Genes annotated directly: enables, IBA (4):
- med1 (mediator complex subunit 1)
- med1l (mediator complex subunit 1-like)
- ncor1
- tacc1 (transforming, acidic coiled-coil containing protein 1)

GO term: nuclear thyroid hormone receptor binding
Binding to a nuclear thyroid hormone receptor.
Identifier: GO:0046966
Parent terms: is a nuclear receptor binding
